Organism: Homo sapiens
Source: ChEA3 tissue library, hematopoietic
Content: genes co-expressed with the factor in samples of this tissue

Co-expressed genes (300):
MAZ, FBXL19, KHSRP, NELFB, PRRC2A, U2AF2, PPP6R1, MTA1, ZBTB12, TRAF7, SENP3, AKT1, DCAF15, PTBP1, HNRNPL, HNRNPUL1, TRIM28, SCAF1, GANAB, ERF, RAVER1, PKN1, ATXN2L, MTA2, ANAPC2,
SF3A2, PRR12, ZNF598, TELO2, ARHGDIA, EEF2, NACC1, SDF4, DAZAP1, NEURL4, PRPF19, APH1A, EIF4G1, RALY, INPPL1, NOP9, ACTN4, PSMD3, HNRNPUL2-BSCL2, HDGF, MGAT4B, ARHGEF2, KDM5C, CCDC106, LRFN4,
BAG6, KLF16, DNM2, SCRIB, ILF3, EIF4H, RPS2, PIEZO1, EIF5A, SREBF2, GNB1, PBX2, SNRNP70, TMEM102, PPAN-P2RY11, TSC22D4, ATAD3A, CSNK1G2, ATXN7L3, USP5, SPN, CAPN15, UBTF, DGKZ, RBM42,
SEC61A1, HNRNPUL2, LMNB2, CALM3, TBC1D9B, UNC13D, PFKL, RPS2P5, PPP1R9B, CNOT3, BTBD2, CIC, INO80E, NDOR1, MBOAT7, CHPF2, RAB35, CLUH, KCNAB2, CHTF8, YBX1, BLTP2, ZNF777, CTC-281F24.5, CEP131,
TNRC18, CAPN1, CLCN7, INTS1, WDR5, DDX54, TMEM259, SART1, HNRNPK, EIF4A1, ZNF865, TLN1, NRROS, ABHD16B, SH3BP5L, FLNA, UBE2M, CCAR2, CENPB, PCYT2, CLPTM1, LMNB1, GSK3A, HSF1, ACIN1,
TGFB1, ZDHHC8, CARM1, SF3A1, SSBP4, LSM14B, YKT6, GRK2, ELK1, USP20, RP11-958N24.1, GNB2, SLC4A2, SBF1, SRRM2, PRKCSH, USP19, FURIN, ESRRA, LAMP1, LYL1, ZNF219, DPP7, DYNLL2, NOP53,
RCC2, TLE5, UPF1, SLC52A2, LRP5, TTLL12, POLR2A, SLC38A10, MYH9, RPL6, SURF4, ATP2A2, PLXND1, SPINDOC, ZNF316, SMG5, CHERP, RAB40C, PCNX3, LRRC59, PHRF1, ESYT1, TMEM250, ATP1A1, MSN,
RAB5C, CPSF1, MARK2, DGCR2, HNRNPM, YWHAG, ZC3H7B, TMEM129, RP11-343C2.11, RP11-1212A22.1, HNRNPA0, PCBP1, PKD1P1, HDAC10, ACADVL, ARFGAP1, UBALD1, NCOR2, HMGA1, IRAK1, SUN2, SF1, SRRT, SMARCB1, NUMA1,
FASN, ATN1, HIRA, WDTC1, CSK, ABHD17A, DVL1, RPS24, MLC1, LZTS2, RPL7A, ZNF787, TAOK2, CFL1, NUP210, PPP3R1, AC005943.2, REXO1, PCSK4, SCYL1, MOGS, NUCB1, H2AX, AP1B1, UBA1,
AP3D1, PFN1, ZNF512B, MTSS2, RAI1, RPL23AP42, LMF2, GATAD2A, FAM78A, RPS8, CHD3, SREBF1, SND1, MAF1, PARP10, PNPLA6, GRAMD4, RPL11, CALR, ST3GAL4, CORO1B, PPP1R12C, CICP14, SH3BP1, USF2,
NSMF, DLST, ZNF653, DDX39B, ZNF646, GRK6, ISY1-RAB43, VARS1, RPL10A, EIF3B, FUS, FBRS, PTPN23, SZRD1, SNAPC2, PLEKHM2, MAP7D1, ATP13A1, RASAL3, GRIK5, SMARCD1, HNRNPAB, GJD3, PACSIN2, GNAI2,
NFE2L1, FKBP4, CLASRP, ATP2A3, RPL28, FBRSL1, RPL22, VAT1, IMPDH1, LDB1, RPL26, SYMPK, RAC3, TPT1, SMIM17, IDH2, ACTG1, TMEM164, P4HB, DLG4, GTF2H4, DNAJC5, SMARCD2, PNPLA2, TACC3

Transcription factor: ZNF768 (zinc finger protein 768)
